Organism: Homo sapiens
Source: miEAA, GO Annotations indirect mature

microRNAs (22):
hsa-miR-215-5p, hsa-miR-3689c, hsa-miR-4323, hsa-miR-5685, hsa-miR-192-5p, hsa-miR-30b-3p, hsa-miR-4728-5p, hsa-miR-6779-5p, hsa-miR-6883-5p, hsa-miR-4751, hsa-miR-7154-3p, hsa-miR-3689a-3p, hsa-miR-5699-5p, hsa-miR-4690-3p, hsa-miR-6780a-5p, hsa-miR-3689b-3p, hsa-miR-1273h-5p, hsa-miR-7106-5p, hsa-miR-6799-5p, hsa-miR-149-3p, hsa-miR-6785-5p, hsa-miR-335-5p

microRNA set: vitamin E binding (GO:0008431)
